positive regulation of CD4-positive, alpha-beta T cell costimulation
Rattus norvegicus, Gene Ontology annotations

Any process that activates or increases the frequency, rate or extent of CD4-positive, alpha-beta T cell costimulation.

Identifier: GO:1900281
Synonyms: positive regulation of CD4-positive, alpha beta T cell costimulation; up regulation of CD4-positive, alpha beta T cell costimulation; up-regulation of CD4-positive, alpha beta T cell costimulation; upregulation of CD4-positive, alpha beta T cell costimulation
Parent terms: is a regulation of CD4-positive, alpha-beta T cell costimulation; is a positive regulation of CD4-positive, alpha-beta T cell activation; is a positive regulation of T cell costimulation
Regulates: positively regulates CD4-positive, alpha-beta T cell costimulation
Aspect: biological process
Evidence codes: IEA electronic annotation; ISO sequence orthology

Genes annotated directly (1):
- Tnfsf4 (TNF superfamily member 4): involved in, IEA; ISO
